Organism: Homo sapiens
Source: Enrichr library Virus-Host PPI P-HIPSTer 2020
Set type: human proteins that interact, or are predicted to interact, with a virus or viral protein
Resource: http://phipster.org/

Genes (31):
VCAM1 ELAVL1 VCP FN1 YWHAG SRC YWHAQ TERF2 NPM1 YWHAB UBC STAT1 TRIM28 YWHAH SQSTM1 GRB2 RAD23B ATM TK1 YWHAZ MDM2 TERF1 YWHAE TARS1 BRCA1
STAT3 SUMO1 SFN BAG3 TAP2 APP

Set: Human papillomavirus 107 E1 protein (gene: E1)
